Gene list: GPC5
Species: Homo sapiens
Database: Harmonizome dataset Pathway Commons Protein-Protein Interactions
Description: glypican 5. Cell surface heparan sulfate proteoglycans are composed of a membrane-associated protein core substituted with a variable number of heparan sulfate chains. Members of the glypican-related integral membrane proteoglycan family (GRIPS) contain a core protein anchored to the cytoplasmic membrane via a glycosyl phosphatidylinositol linkage. These proteins may play a role in the control of cell division and growth regulation. [provided by RefSeq, Jul 2008] (NCBI Entrez Gene Database, 2262)
Link: http://www.ncbi.nlm.nih.gov/gene/2262
Set type: interacting protein
Association: protein-protein associations from low-throughput or high-throughput protein-protein interaction data
Measurement: association by data aggregation

Genes (39):
- ALDH3B1 (aldehyde dehydrogenase 3 family member B1)
- B3GALT6 (beta-1,3-galactosyltransferase 6)
- B3GAT1 (beta-1,3-glucuronyltransferase 1)
- B3GAT2 (beta-1,3-glucuronyltransferase 2)
- B3GAT3 (beta-1,3-glucuronyltransferase 3)
- B4GALT7 (beta-1,4-galactosyltransferase 7)
- DCPS (decapping enzyme, scavenger)
- DDX49 (DEAD-box helicase 49)
- EXT1 (exostosin glycosyltransferase 1)
- EXT2 (exostosin glycosyltransferase 2)
- GLCE (glucuronic acid epimerase)
- GXYLT1 (glucoside xylosyltransferase 1)
- HPSE (heparanase)
- HPSE2 (heparanase 2 (inactive))
- HS2ST1 (heparan sulfate 2-O-sulfotransferase 1)
- HS3ST1 (heparan sulfate-glucosamine 3-sulfotransferase 1)
- HS3ST2 (heparan sulfate-glucosamine 3-sulfotransferase 2)
- HS3ST3A1 (heparan sulfate-glucosamine 3-sulfotransferase 3A1)
- HS3ST3B1 (heparan sulfate-glucosamine 3-sulfotransferase 3B1)
- HS3ST4 (heparan sulfate-glucosamine 3-sulfotransferase 4)
- HS3ST5 (heparan sulfate-glucosamine 3-sulfotransferase 5)
- HS3ST6 (heparan sulfate-glucosamine 3-sulfotransferase 6)
- HS6ST1 (heparan sulfate 6-O-sulfotransferase 1)
- HS6ST2 (heparan sulfate 6-O-sulfotransferase 2)
- HS6ST3 (heparan sulfate 6-O-sulfotransferase 3)
- KIF23 (kinesin family member 23)
- LRP1 (LDL receptor related protein 1)
- LRP10 (LDL receptor related protein 10)
- LRP12 (LDL receptor related protein 12)
- LRP2 (LDL receptor related protein 2)
- LRP8 (LDL receptor related protein 8)
- NDST1 (N-deacetylase and N-sulfotransferase 1)
- NDST2 (N-deacetylase and N-sulfotransferase 2)
- NDST3 (N-deacetylase and N-sulfotransferase 3)
- NDST4 (N-deacetylase and N-sulfotransferase 4)
- NOTUM (notum, palmitoleoyl-protein carboxylesterase)
- PDIA4 (protein disulfide isomerase family A member 4)
- RACGAP1 (Rac GTPase activating protein 1)
- SHCBP1 (SHC binding and spindle associated 1)
